Organism: Mus musculus
Source: miEAA, Cellular miRNAome Highly expressed mature

microRNAs (11):
- mmu-miR-100-5p
- mmu-miR-127-3p
- mmu-miR-99b-5p
- mmu-miR-222-3p
- mmu-let-7f-5p
- mmu-miR-143-3p
- mmu-miR-21a-5p
- mmu-miR-26a-5p
- mmu-let-7c-5p
- mmu-miR-27a-3p
- mmu-miR-22-3p

microRNA set: Highly expressed in Stromal cell prostate
